Spondylocarpotarsal synostosis syndrome
Homo sapiens, Enrichr library Rare Diseases AutoRIF Gene Lists

Set type: genes associated with a disease
Resource: https://amp.pharm.mssm.edu/geneshot/

Genes (14):
- C3 (complement C3)
- C2 (complement C2)
- TNNI2 (troponin I2, fast skeletal type)
- FLNB (filamin B)
- SMAD2 (SMAD family member 2)
- SMAD3 (SMAD family member 3)
- SCT (secretin)
- TNNT3 (troponin T3, fast skeletal type)
- MYH3 (myosin heavy chain 3)
- IVD (isovaleryl-CoA dehydrogenase)
- RUNX2 (RUNX family transcription factor 2)
- TPM2 (tropomyosin 2)
- NOG (noggin)
- CCN2 (cellular communication network factor 2)
